# pbx3

Organism: Homo sapiens
Source: Harmonizome dataset GeneRIF Biological Term Annotations
Set type: biological term
Association: gene-biological term associations from literature-supported statements describing functions of genes
Measurement: association by literature curation

pre-B-cell leukemia homeobox 3.  (NCBI Entrez Gene Database, 5090)

Genes (9):
- HOXA11 (homeobox A11)
- HOXA7 (homeobox A7)
- HOXA9 (homeobox A9)
- MEIS1 (Meis homeobox 1)
- MIR181A1 (microRNA 181a-1)
- MIR181B1 (microRNA 181b-1)
- PBX3 (PBX homeobox 3)
- PPP6C (protein phosphatase 6 catalytic subunit)
- SERPINE2 (serpin family E member 2)
